Organism: Danio rerio
Source: ZFIN single-gene phenotypes, by affected structure or process
Aspect: biological process

Genes whose perturbation gives this phenotype (53):
- ambra1b (autophagy and beclin 1 regulator 1b): (increased magnitude) ambra1b<a224/a224> ZDB-PUB-190402-7
- astn1 (astrotactin 1): (increased magnitude) astn1<a235/a235> ZDB-PUB-190402-7
- tle3a (TLE family member 3, transcriptional corepressor a): (decreased magnitude) tle3a<a349/a349> ZDB-PUB-190402-7
- snap91a (synaptosome associated protein 91a): (decreased magnitude) snap91a<a337/a337> ZDB-PUB-190402-7
- gria1a (glutamate ionotropic receptor AMPA type subunit 1a): (increased magnitude) gria1a<a375/a375> ZDB-PUB-190402-7
- lrrn3a (leucine rich repeat neuronal 3a): (increased magnitude) lrrn3a<a295/a295> ZDB-PUB-190402-7
- tcf4 (transcription factor 4): (decreased magnitude) tcf4<a215/a215> ZDB-PUB-190402-7
- ep300a (EP300 lysine acetyltransferase a): (increased magnitude) ep300a<a360/a360> ZDB-PUB-190402-7
- cnnm2b (cyclin and CBS domain divalent metal cation transport mediator 2b): (increased magnitude) cnnm2b<a258/a258> ZDB-PUB-190402-7
- lrrn3b (leucine rich repeat neuronal 3b): (increased magnitude) lrrn3b<a294/a294> ZDB-PUB-190402-7
- nrgna (neurogranin (protein kinase C substrate, RC3) a): (decreased magnitude) nrgna<a307/a307> ZDB-PUB-190402-7
- grin2aa (glutamate ionotropic receptor NMDA type subunit 2A a): (increased magnitude) grin2aa<a280/a280> ZDB-PUB-190402-7
- cnnm2a (cyclin and CBS domain divalent metal cation transport mediator 2a): (increased magnitude) cnnm2a<a357/a357> ZDB-PUB-190402-7
- akt3a (AKT serine/threonine kinase 3a): (increased magnitude) akt3a<a229/a229> ZDB-PUB-190402-7
- fes (FES proto-oncogene, tyrosine kinase): (increased magnitude) fes<a265/a265> ZDB-PUB-190402-7
- srpk2 (SRSF protein kinase 2): (increased magnitude) srpk2<a342/a342> ZDB-PUB-190402-7
- tle3b (TLE family member 3, transcriptional corepressor b): (decreased magnitude) tle3b<a350/a350> ZDB-PUB-190402-7
- ptprfa (protein tyrosine phosphatase receptor type Fa): (increased magnitude) ptprfa<a316/a316> ZDB-PUB-190402-7
- grin2ab (glutamate ionotropic receptor NMDA type subunit 2A b): (increased magnitude) grin2ab<a279/a279> ZDB-PUB-190402-7
- fpgt (fucose-1-phosphate guanylyltransferase): (decreased magnitude) fpgt<a268/a268> ZDB-PUB-190402-7
- tmtc1 (transmembrane O-mannosyltransferase targeting cadherins 1): (increased magnitude) tmtc1<a351/a351> ZDB-PUB-190402-7
- ep300b (EP300 lysine acetyltransferase b): (increased magnitude) ep300b<a361/a361> ZDB-PUB-190402-7
- satb2 (SATB homeobox 2): (increased magnitude) satb2<a325/a325> ZDB-PUB-190402-7
- ptprfb (protein tyrosine phosphatase receptor type Fb): (increased magnitude) ptprfb<a317/a317> ZDB-PUB-190402-7
- cacna1ia (calcium voltage-gated channel subunit alpha1 Ia): (increased magnitude) cacna1ia<a245/a245> ZDB-PUB-190402-7
- ambra1a (autophagy and beclin 1 regulator 1a): (increased magnitude) ambra1a<a223/a223> ZDB-PUB-190402-7
- gramd1bb (GRAM domain containing 1Bb): (increased magnitude) gramd1bb<a277/a277> ZDB-PUB-190402-7
- clcn3 (Cl-/H+ antiporter 3): (decreased magnitude) clcn3<a251/a251> ZDB-PUB-190402-7
- cacna1c (calcium voltage-gated channel subunit alpha1 C): (increased magnitude) cacna1c<a366/a366> ZDB-PUB-190402-7
- egr1 (early growth response 1): (decreased magnitude) egr1<a264/a264> ZDB-PUB-190402-7
- elfn1b (extracellular leucine rich repeat and fibronectin type III domain containing 1b): (decreased magnitude) elfn1b<a217/a217> ZDB-PUB-190402-7
- gria1b (glutamate ionotropic receptor AMPA type subunit 1b): (increased magnitude) gria1b<a376/a376> ZDB-PUB-190402-7; (increased magnitude) gria1b<a377/a377> ZDB-PUB-190402-7
- mmp16a (matrix metallopeptidase 16a (membrane-inserted)): (decreased magnitude) mmp16a<a301/a301> ZDB-PUB-190402-7
- brinp2 (BMP/retinoic acid inducible neural specific 2): (decreased magnitude) brinp2<a222/a222> ZDB-PUB-190402-7
- sbno1 (strawberry notch homolog 1 (Drosophila)): (increased magnitude) sbno1<a214/a214> ZDB-PUB-190402-7
- atxn7 (ataxin 7): (increased magnitude) atxn7<a236/a236> ZDB-PUB-190402-7
- chrm4b (cholinergic receptor, muscarinic 4b): (increased magnitude) chrm4b<a249/a249> ZDB-PUB-190402-7
- rgs6 (regulator of G protein signaling 6): (decreased magnitude) rgs6<a318/a318> ZDB-PUB-190402-7
- mmp16b (matrix metallopeptidase 16b (membrane-inserted)): (decreased magnitude) mmp16b<a302/a302> ZDB-PUB-190402-7
- gigyf2 (GRB10 interacting GYF protein 2): (increased magnitude) gigyf2<a273/a273> ZDB-PUB-190402-7
- vrk2 (VRK serine/threonine kinase 2): (decreased magnitude) vrk2<a363/a363> ZDB-PUB-190402-7
- gpm6aa (glycoprotein M6Aa): (increased magnitude) gpm6aa<a275/a275> ZDB-PUB-190402-7
- elfn1a (extracellular leucine rich repeat and fibronectin type III domain containing 1a): (decreased magnitude) elfn1a<a216/a216> ZDB-PUB-190402-7
- gpm6ab (glycoprotein M6Ab): (increased magnitude) gpm6ab<a276/a276> ZDB-PUB-190402-7
- chrm4a (cholinergic receptor, muscarinic 4a): (increased magnitude) chrm4a<a248/a248> ZDB-PUB-190402-7
- akt3b (AKT serine/threonine kinase 3b): (increased magnitude) akt3b<a230/a230> ZDB-PUB-190402-7
- ophelia: (disrupted) ophelia<p08aiue/p08aiue> (AB/TU) ZDB-PUB-070513-9
- cacnb2a (calcium voltage-gated channel auxiliary subunit beta 2a): (decreased magnitude) cacnb2a<a246/a246> ZDB-PUB-190402-7
- man2a2 (mannosidase, alpha, class 2A, member 2): (increased magnitude) man2a2<a298/a298> ZDB-PUB-190402-7
- bcl11bb (BCL11 transcription factor B b): (increased magnitude) bcl11bb<a239/a239> ZDB-PUB-190402-7
- cacnb2b (calcium voltage-gated channel auxiliary subunit beta 2b): (decreased magnitude) cacnb2b<a247/a247> ZDB-PUB-190402-7
- gramd1ba (GRAM domain containing 1Ba): (increased magnitude) gramd1ba<a278/a278> ZDB-PUB-190402-7
- bcl11ba (BCL11 transcription factor B a): (increased magnitude) bcl11ba<a238/a238> ZDB-PUB-190402-7

Phenotype: prepulse inhibition
The process in which a startle magnitude is reduced when the startling stimulus is preceded by a low-intensity prepulse.
Identifier: GO:0060134
Synonyms: pre-pulse inhibition
Parent terms: is a negative regulation of response to external stimulus; part of startle response
